# adherens junction maintenance

Organism: Macaca mulatta
Source: Gene Ontology annotations
Aspect: biological process
Evidence codes: IBA biological aspect of ancestor; IEA electronic annotation

The maintenance of an adherens junction. An adherens junction is a cell-cell junction composed of the epithelial cadherin-catenin complex at which the cytoplasmic face of the plasma membrane is attached to actin filaments.

Genes annotated directly (4):
- INAVA (innate immunity activator): involved in, IBA; IEA
- FERMT2 (FERM domain containing kindlin 2): involved in, IEA
- AFDN (afadin, adherens junction formation factor): involved in, IBA
- MTSS1 (MTSS I-BAR domain containing 1): involved in, IBA

Further genes annotated to more specific terms (3):
CAMSAP3, KIFC3, PLEKHA7

Identifier: GO:0034334
Parent terms: is a adherens junction organization; is a cell-cell junction maintenance
Child terms with annotated genes: zonula adherens maintenance (3)
